Organism: Homo sapiens
Source: Gene Ontology annotations
Aspect: biological process
Evidence codes: IDA direct assay; IEA electronic annotation

Genes annotated directly (6):
- GNAI1 (G protein subunit alpha i1): involved in, IDA PMID:16204467
- GNAQ (G protein subunit alpha q): involved in, IDA PMID:8253813
- GNAS (GNAS complex locus): involved in, IDA PMID:17110384
- PTGER1: involved in, IDA PMID:8253813
- PTGER4: involved in, IDA PMID:8163486
- TGFBR3 (transforming growth factor beta receptor 3): involved in, IDA PMID:14557487

Genes annotated directly: involved in, IEA (5):
AANAT GNRH1 OXT PPP1R9B SCN11A

Further genes annotated to more specific terms (11):
CCR7 SFRP1 PTGER2 IGFBP7 AKAP8 CCL21 GNG2 GNB1 ADCY6 CCL19 TNFSF4

GO term: response to prostaglandin E
Any process that results in a change in state or activity of a cell or an organism (in terms of movement, secretion, enzyme production, gene expression, etc.) as a result of a prostagladin E stimulus.
Identifier: GO:0034695
Synonyms: response to prostaglandin E stimulus
Parent terms: is a response to prostaglandin; is a response to alcohol; is a response to ketone
Child terms with annotated genes: cellular response to prostaglandin E stimulus (13)
